Structure: developing mesonephric distal tubule
Species: Danio rerio
Database: Alliance of Genome Resources curated wild-type expression
Description: Renal duct that will develop into the mesonephric distal tubule.
Identifier: ZFA:0005591
Parent terms: is a anatomical entity; is a renal duct; part of renal tubule; part of developing mesonephric nephron; part of capillary loop nephron
Aspect: zebrafish anatomy

Genes expressed here (1):
- slc12a3 (solute carrier family 12 member 3): (Larval:Days 21-29, RNA in situ) PMID:25677367
